Organism: Schizosaccharomyces pombe
Source: Gene Ontology annotations
Aspect: biological process
Evidence codes: IEA electronic annotation

Genes annotated directly: involved in, IEA (9):
- hus1 (checkpoint clamp complex protein Hus1)
- ssb2 (single-stranded DNA-binding protein Ssb2)
- rec12 (DNA topoisomerase type II (DSB-forming) Rec12/Spo11)
- rad51 (RecA family recombinase RAD51)
- adl1 (DNA ligase)
- dmc1 (RecA family recombinase DMC1)
- top2 (DNA topoisomerase II)
- slx4 (structure-specific endonuclease subunit Slx4)
- lig4 (DNA repair ligase Lig4)

Further genes annotated to more specific terms (284):
apn2, arp8, ast1, atf1, atl1, bmc1, bqt4, brc1, bun107, cce1, ccq1, cdc1, cdc17, cdc18, cdc2, cdc20, cdc23, cdc24, cdc27, cdc45, cdc6, cdm1, cdt1, chl1, ckn1,
cob1-I1, cox1-I1b, cox1-I2b, crb3, crs1, ctf18, ctf8, ctp1, cul4, dbl2, dcc1, ddb1, dna2, dpb2, dpb3, dpb4, drc1, dss1, elg1, eme1, eso1, est1, exo1, exo5, fan1,
fbh1, fft1, fft2, fft3, fml1, fml2, fum1, gar1, gnr1, hnt3, hop1, hrq1, hsk1, hta1, hta2, htb1, hus5, ino80, irc20, irc3, kpa1, lsd1, lub1, mag1, mag2,
mcb1, mcl1, mcm2, mcm3, mcm4, mcm5, mcm6, mcm7, mcp7, mde2, mek1, meu13, meu32, mgm101, mgs1, mhf1, mhf2, mhr1, mis4, mkt1, mlh1, mms1, mms2, mrc1, mre11,
msh1, msh2, msh3, msh6, mug20, mug51, mus7, mus81, myh1, nbs1, nht1, noc3, npp106, nse1, nse2, nse3, nse4, nse5, nse6, nth1, nup132, nur1, orc1, orc2, orc3,
orc4, orc5, orc6, pcf1, pcf2, pcf3, pcn1, pcr1, pfh1, pku70, pku80, pli1, pmh1, pms1, pmt3, pnk1, pnu1, pob3, pof3, pof5, pof8, pog1, pol1, pol4, pot1,
poz1, pph3, psf1, psf2, psf3, pso2, pst3, ptr8, pxd1, rad1, rad13, rad15, rad16, rad17, rad2, rad21, rad26, rad3, rad4, rad50, rad52, rad54, rad55, rad57, rad60,
rad8, rad9, rap1, rdh54, rdl1, reb1, rec10, rec15, rec24, rec25, rec27, rec6, rec7, rem1, rev1, rev3, rev7, rfc1, rfc2, rfc3, rfc4, rfc5, rfp1, rfp2, rhp14,
rhp16, rhp1602, rhp18, rhp23, rhp26, rhp41, rhp42, rhp6, rhp7, rif1, rim1, rlp1, rmi1, rnh1, rnh201, rnh202, rnh203, rpb9, rpn10, rqh1, rrp1, rrp2, rtf1, rti1, sap1,
saw1, sfr1, skp1, sld3, sld5, slx1, slx8, smc5, smc6, spb70, SPOM_SPAC11H11.03C, SPOM_SPAC12G12.16C, SPOM_SPAC1B3.02C, SPOM_SPAC824.03C, SPOM_SPBC19G7.04, SPOM_SPCC737.07C, spp1, spp2, spt16, srs2, ssb1, ssb3, ssl1, stn1, swc4,
swi1, swi10, swi2, swi3, swi5, swi6, sws1, taz1, tbf1, tdp1, tel1, ten1, tfb1, tfb2, tfb4, tfb5, thp1, tlh1, tlh2, top1, top3, tpz1, trt1, ubc13, ubp15,
ung1, uve1, vid21, wdr21, wdr70, wss1, wss2, xlf1, xrc4

GO term: DNA metabolic process
Any cellular metabolic process involving deoxyribonucleic acid. This is one of the two main types of nucleic acid, consisting of a long, unbranched macromolecule formed from one, or more commonly, two, strands of linked deoxyribonucleotides.
Identifier: GO:0006259
Synonyms: cellular DNA metabolism; DNA metabolism
Parent terms: is a nucleic acid metabolic process
Child terms with annotated genes: telomere maintenance (43); DNA double-strand break processing (11); DNA strand displacement (1); removal of nonhomologous ends (1); DNA replication (125); DNA topological change (5); DNA replication initiation (33); DNA replication termination (3); DNA repair (193); base-excision repair, AP site formation (6); base-excision repair, gap-filling (2); nucleotide-excision repair, DNA gap filling (4); DNA damage tolerance (17); DNA modification (1); DNA catabolic process (2); DNA recombination (129); DNA strand elongation (30); mitochondrial DNA metabolic process (17); DNA replication, Okazaki fragment processing (7); meiotic DNA double-strand break formation (12); DNA strand invasion (8); maintenance of DNA repeat elements (13); DNA-templated DNA replication maintenance of fidelity (47); gap filling involved in double-strand break repair via nonhomologous end joining (1); resolution of DNA recombination intermediates (1); DNA biosynthetic process (30)
